Compound: PD230819
Species: Homo sapiens
Database: Probes & Drugs

Targets (4):
- HPGD (15-hydroxyprostaglandin dehydrogenase): biochemical pActivity 4.85
- ALDH1A1 (aldehyde dehydrogenase 1 family member A1): biochemical pActivity 4.6
- GAA (alpha glucosidase): biochemical pActivity 6.75
- KDM4E (lysine demethylase 4E): biochemical pActivity 4.6
